# FLYWCH1 (FLYWCH-type zinc finger 1)

Organism: Homo sapiens
Source: ChEA3, GTEx co-expression library
Content: the 300 genes whose expression follows the factor's most closely across GTEx samples

Co-expressed genes (300):
POU6F1, EZH1, OSGEP, ZNF767P, CROCCP3, ZNF133, ZNF517, PRMT7, LINC01772, C20orf203, LUC7L3, TAB1, TRIM3, ARVCF, CROCC, EXD3, MAPK8IP3, EXOSC10, UNKL, UBAP1L, PCBP4, TNFRSF25, MAP3K12, PLEKHG5, SUN1,
CBX7, DTX3, CIRBP, ZNF251, PHF2, DOP1A, DDX51, ZNF540, ACAP3, PRRT2, TSC1, GPRASP1, RGS11, RUSC1, MXD4, BRF1, HECTD4, CERS5, ANKS3, SFSWAP, SNRNP70, TMEM120B, NPDC1, CCT5, NRN1L,
HSF4, ZNF37BP, TMCO1, ZNF528, MECP2, PRRC2B, SFXN3, C1orf35, SNHG28, SLC25A27, MRNIP, POGZ, TLE2, LY6G5B, NPEPL1, NLGN2, ZNF418, NEURL4, SEPTIN7P2, L1CAM, CAPRIN2, TFAP2E, MICAL3, LINC01089, ZNF549,
SKI, GPR173, TNRC6C, RBFOX2, SLC26A10P, ZNF529, PRR12, MUTYH, SEC31B, PLA2G4B, MTFR1, RXRB, CENATAC, ERCC3, L3MBTL1, ARMCX4, HNRNPA1L2, DAB2IP, FBXO44, PER3, POU2F1, KMT2A, TEF, ZNF532, ZNF248,
PDE6C, NEIL1, SKOR1, ZNF337, RCC1, BZW1, GRIPAP1, C3orf38, ZNF781, FAM114A2, RPL26L1, MCF2L, PRPF39, ZPR1, PNISR, DCAF13, NPIPA1, LINC00304, STRCP1, PPP1R3E, TBC1D17, USP20, TMEM185B, FGF17, POC1A,
LMAN2, GLRX3, NME3, KIAA1614, E4F1, RUNX1T1, GGT7, PKD1, TIPRL, BRICD5, ZBTB46, TUBGCP6, ZNF83, NTN5, RRP7BP, LRR1, ZC3H6, ING4, ALG8, INTS6, SELENOS, SRP54, ACTL6A, RNF112, ORMDL2,
ZNF34, BICD1, SRRM3, NICN1, WSCD2, CPSF3, LLPH, CCNYL1, RUFY2, GRIK2, RIC3, ATN1, PARP2, CCNL2, HARBI1, NXT2, TTC28-AS1, ZFYVE28, PRCD, PLCG1, NRIP2, ICA1L, BCLAF3, KLHDC1, TELO2,
SPTBN4, CARMIL3, PDZD7, ZSCAN26, ARHGEF7, ZNF521, TRANK1, CACNA1A, ILF3-DT, AP2A2, TMEM145, PCNX2, FAM219B, OGA, MADD, ZNRF2, INTS7, PRKRIP1, WBP1, PPP2R5B, RBFOX3, RASGEF1C, ALG3, SHF, MTERF4,
LAS1L, PPOX, DNAJC14, NIPA2, RALY-AS1, CLK4, PHEX-AS1, APBB1, LZIC, TARBP1, ULK3, RBFADN, CRTC1, RPN1, MATCAP1, GARNL3, AJM1, NISCH, MRPL42, GART, AFG3L1P, SRRM1, UCKL1, ZNF493, MRPL3,
HNRNPF, TLE5, ANKZF1, ZNF157, MTCL2, SLC24A5, ZBTB4, RAB1A, ZNF793, PTPRS, RBM33, KPNB1, ZFP14, PSME3, XKR7, TFAM, TOMM22, PIGF, PAXIP1-DT, ENO2, C2CD5, KCNAB3, PRORP, ERP44, PDCD10,
RALGDS, MYT1, FAM66C, RTL5, R3HDM2, RHBDL1, PPFIA4, EIF2S2, SRRM4, TMX1, VSX1, B4GALNT1, IRGQ, KLHL22, TMC2, KIFC2, CTR9, DDX17, TMEM178A, KLHL3, ZNF835, NRXN3, SLC35F4, RHOT2, ALS2,
NIP7, GABRD, PPT2, COG1, LYPLA1, SPTAN1, ATG3, ARGLU1, TMEM175, NFIX, ZNF662, GTF3C5, CPSF2, SETD9, SALL2, TRIM46, LRCH3, RPN2, SLC8A2, SYNE1, LRRC59, ZNF211, ING5, NKTR, MTCH2
